# PMC3702532 F8

Organism: Homo sapiens
Source: Enrichr library PFOCR Pathways 2023
Set type: genes read from a pathway figure of a published paper
Resource: https://pfocr.wikipathways.org/

Genes (10):
GALE, NME2, UGP2, PGM1, CMPK1, CANT1, GALK1, GALT, HK1, LALBA

Study: PMC3702532
